# spindle pole body

Organism: Saccharomyces cerevisiae S288C
Source: Gene Ontology annotations
Aspect: cellular component
Evidence codes: HDA high-throughput direct assay; IBA biological aspect of ancestor; IDA direct assay; IEA electronic annotation; IPI physical interaction; NAS non-traceable author statement

The microtubule organizing center in fungi; functionally homologous to the animal cell centrosome.

Genes annotated directly (48):
- CDC5 (polo kinase CDC5): is active in, IBA | located in, IEA
- SPC29 (Spc29p): located in, HDA PMID:24390141; IEA
- FIN1 (Fin1p): located in, IDA PMID:11929974; IDA PMID:17173039; IDA PMID:17804403; HDA PMID:22842922
- DBF20 (serine/threonine-protein kinase DBF20): is active in, IBA | located in, IDA PMID:12937277; IEA
- KAR3 (Kar3p): located in, IDA PMID:11729143; IDA PMID:2138512; IDA PMID:8106549; IEA
- SPO21 (Spo21p): located in, HDA PMID:24390141
- SPO74 (Spo74p): located in, HDA PMID:24390141; IEA
- STU2 (Stu2p): is active in, IBA | located in, IDA PMID:9606209; IEA
- BBP1 (Bbp1p): located in, NAS PMID:28356353; IEA
- CNM67 (Cnm67p): located in, HDA PMID:24390141; IEA
- HRR25 (serine/threonine protein kinase HRR25): located in, IDA PMID:17461799
- VIK1 (Vik1p): located in, IDA PMID:10087265; IDA PMID:11729143; IEA
- SPC97 (gamma-tubulin-complex subunit SPC97): located in, HDA PMID:22842922; NAS PMID:24161932; IEA
- TEM1 (Ras family GTPase TEM1): is active in, IBA | located in, IDA PMID:19154724; IEA
- SPC98 (Spc98p): located in, NAS PMID:24161932; IEA
- CIK1 (Cik1p): located in, IDA PMID:11729143; IDA PMID:1644287; IEA
- BIK1 (Bik1p): is active in, IBA | located in, IDA PMID:2277073; IEA
- GLC7 (type 1 serine/threonine-protein phosphatase catalytic subunit GLC7): located in, IDA PMID:10747092
- MLP2 (Mlp2p): located in, IPI with SPC42 PMID:16027220; IPI with SPC110 PMID:16027220; IPI with SPC29 PMID:16027220; IEA
- NBP1 (Nbp1p): located in, IDA PMID:16436507; IDA PMID:21785410
- MPS2 (Mps2p): located in, IDA PMID:10397772; NAS PMID:28356353; IEA
- CDC15 (serine/threonine protein kinase CDC15): located in, IDA PMID:10662594; IDA PMID:12832486
- CRM1 (exportin CRM1): located in, IDA PMID:18573877
- NDC1 (Ndc1p): is active in, IBA | located in, IDA PMID:9864355; IEA
- PRM3 (pheromone-regulated protein PRM3): located in, IDA PMID:19297527; IEA
- NIP100 (Nip100p): is active in, IBA
- CDC14 (phosphoprotein phosphatase CDC14): is active in, IBA | located in, IDA PMID:12062061; IEA
- KIN4 (putative serine/threonine protein kinase KIN4): located in, IDA PMID:16039590
- MPS1 (serine/threonine/tyrosine protein kinase MPS1): located in, IDA PMID:11827982
- KAR9 (Kar9p): is active in, IBA | located in, IDA PMID:20534809
- MPS3 (Mps3p): located in, IDA PMID:16923827; IEA
- ADY3 (Ady3p): located in, IDA PMID:11742972; IDA PMID:11973299; IPI with SPC42 PMID:11973299; IPI with CNM67 PMID:11973299; 2 more
- MOB1 (Mob1p): located in, IDA PMID:11434459; IEA
- AME1 (Ame1p): located in, HDA PMID:22842922
- BUB2 (Bub2p): located in, IDA PMID:10220406; IDA PMID:10352016
- CSA1 (Csa1p): located in, IDA PMID:15282802; IEA
- NUF2 (kinetochore-associated Ndc80 complex subunit NUF2): located in, IDA PMID:8188751
- DBF2 (serine/threonine-protein kinase DBF2): is active in, IBA | located in, IDA PMID:10984431; IDA PMID:11434459; IEA
- KIP2 (Kip2p): located in, IDA PMID:31490122
- CLB2 (B-type cyclin CLB2): located in, IDA PMID:12972503
- SPC72 (gamma-tubulin complex subunit SPC72): located in, IDA PMID:9382872; IEA
- RTS1 (protein phosphatase 2A regulatory subunit RTS1): located in, IDA PMID:12388751; IEA
- MPC54 (Mpc54p): located in, HDA PMID:24390141; IEA
- BUD6 (formin-mediated actin nucleation enhancer): located in, IDA PMID:17416900
- DYN1 (dynein heavy chain): located in, IDA PMID:16580990; IEA
- BFA1 (Bfa1p): located in, IDA PMID:10220406; IDA PMID:15147270; IEA
- TUB4 (gamma-tubulin): is active in, IBA | located in, NAS PMID:24161932; HDA PMID:24390141; IEA
- TPD3 (protein phosphatase 2A structural subunit TPD3): located in, IDA PMID:12388751

Genes annotated directly: located in, IEA (11):
CDC31, CMD1, PFS1, NUD1, SPC42, KAR1, SPC110, ADY4, SLK19, CBF2, ESP1

Complexes and other annotated entities (3):
- Gamma tubulin small complex: located in, NAS PMID:24161932
- GTPase-activating BFA1-BUB2 complex: is active in, IDA PMID:10220406
- MPS2-BBP1 spindle pole body anchor complex: located in, NAS PMID:28356353

Further genes annotated to more specific terms (10):
- HYM1 (Hym1p)
- ATG11 (autophagy protein ATG11)
- KIN3 (serine/threonine protein kinase KIN3)
- DAD2 (Dad2p)
- NDJ1 (Ndj1p)
- ASK1 (Ask1p)
- DAD1 (Dad1p)
- SFI1 (Sfi1p)
- DAM1 (Dam1p)
- HSL7 (protein arginine N-methyltransferase)

Identifier: GO:0005816
Synonyms: SPB
Parent terms: is a microtubule organizing center
Child terms with annotated genes: intermediate layer of spindle pole body (1); inner plaque of spindle pole body (4); central plaque of spindle pole body (7); outer plaque of spindle pole body (7); half bridge of spindle pole body (4); meiotic spindle pole body (6); mitotic spindle pole body (20); SIN/MEN two-component GAP complex (2)
